# quercetin catabolic process

Organism: Mus musculus
Source: Gene Ontology annotations
Aspect: biological process
Evidence codes: IEA electronic annotation; ISO sequence orthology

The chemical reactions and pathways resulting in the breakdown of quercetin.

Genes annotated directly (1):
- Lct (lactase): involved in, IEA; ISO

Identifier: GO:1901733
Synonyms: quercetin breakdown; quercetin catabolism; quercetin degradation
Parent terms: is a flavonoid catabolic process; is a flavone metabolic process
